Organism: Homo sapiens
Source: Enrichr library Virus-Host PPI P-HIPSTer 2020
Set type: human proteins that interact, or are predicted to interact, with a virus or viral protein
Resource: http://phipster.org/

Genes (42):
- ALPK3 (alpha kinase 3)
- ARHGEF4 (Rho guanine nucleotide exchange factor 4)
- ATM (ATM serine/threonine kinase)
- B2M (beta-2-microglobulin)
- BRCA1 (BRCA1 DNA repair associated)
- CD200R1 (CD200 receptor 1)
- CD8A (CD8 subunit alpha)
- CRLF2 (cytokine receptor like factor 2)
- DIAPH1 (diaphanous related formin 1)
- DSCAM (DS cell adhesion molecule)
- EGFR (epidermal growth factor receptor)
- EPHA6 (EPH receptor A6)
- EPHA7 (EPH receptor A7)
- ESR1 (estrogen receptor 1)
- EZR (ezrin)
- F3 (coagulation factor III, tissue factor)
- FASLG (Fas ligand)
- FLNC (filamin C)
- FN1 (fibronectin 1)
- GRB2 (growth factor receptor bound protein 2)
- IFNG (interferon gamma)
- ITGA4 (integrin subunit alpha 4)
- KAZALD1 (Kazal type serine peptidase inhibitor domain 1)
- KIR3DS1 (killer cell immunoglobulin like receptor, three Ig domains and short cytoplasmic tail 1)
- KIT (KIT proto-oncogene, receptor tyrosine kinase)
- LILRB1 (leukocyte immunoglobulin like receptor B1)
- LILRB2 (leukocyte immunoglobulin like receptor B2)
- MSN (moesin)
- PALLD (palladin, cytoskeletal associated protein)
- PFAS (phosphoribosylformylglycinamidine synthase)
- PTPRU (protein tyrosine phosphatase receptor type U)
- SMAD3 (SMAD family member 3)
- SRC (SRC proto-oncogene, non-receptor tyrosine kinase)
- SRPK2 (SRSF protein kinase 2)
- STAT1 (signal transducer and activator of transcription 1)
- STAT3 (signal transducer and activator of transcription 3)
- SUMO2 (small ubiquitin like modifier 2)
- TTN (titin)
- UBD (ubiquitin like modifier D)
- VARS1 (valyl-tRNA synthetase 1)
- VCAM1 (vascular cell adhesion molecule 1)
- VSIG4 (V-set and immunoglobulin domain containing 4)

Gene list: Monkeypox virus soluble interferon-gamma receptor-like protein
